Compound: H-89, Dihydrochloride
Species: Homo sapiens
Database: DSigDB
Evidence: kinase inhibitor profiling, MRC panel

Targets (15):
- AKT1 (AKT serine/threonine kinase 1): 14.0% of control activity at 1.00uM; 5.0% of control activity at 10.00uM
- AKT2 (AKT serine/threonine kinase 2): 13.0% of control activity at 1.00uM; 12.0% of control activity at 10.00uM
- CHEK2 (checkpoint kinase 2): 14.0% of control activity at 10.00uM
- DYRK3 (dual specificity tyrosine phosphorylation regulated kinase 3): 15.0% of control activity at 10.00uM
- FLT1 (fms related receptor tyrosine kinase 1): 13.0% of control activity at 10.00uM
- MAPK15 (mitogen-activated protein kinase 15): 13.0% of control activity at 10.00uM
- NUAK1 (NUAK family kinase 1): 4.0% of control activity at 10.00uM
- PKN2 (protein kinase N2): 6.0% of control activity at 1.00uM; 6.0% of control activity at 10.00uM
- PRKAA2 (protein kinase AMP-activated catalytic subunit alpha 2): 14.0% of control activity at 10.00uM
- PRKACA (protein kinase cAMP-activated catalytic subunit alpha): 6.0% of control activity at 1.00uM; 1.0% of control activity at 10.00uM
- ROCK2 (Rho associated coiled-coil containing protein kinase 2): 5.0% of control activity at 1.00uM; 6.0% of control activity at 10.00uM
- RPS6KA1 (ribosomal protein S6 kinase A1): 8.0% of control activity at 10.00uM
- RPS6KA5 (ribosomal protein S6 kinase A5): 7.0% of control activity at 1.00uM; 5.0% of control activity at 10.00uM
- RPS6KB1 (ribosomal protein S6 kinase B1): 10.0% of control activity at 1.00uM; 3.0% of control activity at 10.00uM
- STK33 (serine/threonine kinase 33): 11.0% of control activity at 10.00uM
